muscle cell fate determination (GO:0007521)
Danio rerio, FishEnrichr library GO Biological Process GeneRIF

Set type: genes linked to the term through PubMed papers that mention both

Genes (11):
- rock2a (rho-associated, coiled-coil containing protein kinase 2a)
- selenon (selenoprotein N)
- wnt8a (wingless-type MMTV integration site family, member 8a)
- notch1a (notch receptor 1a)
- igfbp6a (insulin like growth factor binding protein 6a)
- mib1 (MIB E3 ubiquitin protein ligase 1)
- igfbp6b (insulin like growth factor binding protein 6b)
- qkia (QKI, KH domain containing, RNA binding a)
- rest (RE1-silencing transcription factor)
- jag1a (jagged canonical Notch ligand 1a)
- tmem88a (transmembrane protein 88 a)
